IL1B (Homo sapiens): relations recorded in curated interaction databases

IL1B interacts with A2M (IntAct/BioGRID/HPRD) [PMID 9714181, 25241761]; ADRB2 (HPRD) [PMID 11238007]; APP (BioGRID) [PMID 21832049]; ATF2 (BIND) [PMID 15546613]; ATG3 (BioGRID) [PMID 32597834]; ATG7 (BioGRID) [PMID 32597834]; CASP1 (IntAct/DIP/BioGRID/HPRD) [PMID 7642516, 7797510, 8999548, 19439663, 28147281, 32122970]; CASP4 (HPRD) [PMID 1919001]; CASP8 (BioGRID) [PMID 32597834]; CDC37 (BioGRID) [PMID 32597834]; CDK9 (BioGRID) [PMID 31953354]; CHMP4B (BioGRID) [PMID 32597834]; CMA1 (BioGRID) [PMID 1919436]; CTNNB1 (BIND) [PMID 15735679]; E2F1 (BIND) [PMID 11799067, 15619620]; E2F3 (BIND) [PMID 11799067]; E2F4 (BIND) [PMID 11799067, 15525513, 15782160]; EGR1 (BioGRID) [PMID 22455954]; ELAVL1 (BioGRID) [PMID 19322201]; EP300 (BioGRID) [PMID 31953354]; ESR1 (BIND) [PMID 15345050]; EZH2 (BioGRID) [PMID 31953354]; FLI1 (BIND) [PMID 16007217]; FOXO3 (BIND) [PMID 15688014]; FYN (BioGRID) [PMID 9230816].
IL1B interacts with GSDMD (BioGRID) [PMID 32597834]; HIF1A (BIND) [PMID 15780936]; HMGB1 (DIP) [PMID 18250463]; HSP90AA1 (BioGRID) [PMID 32597834]; IKBKG (IntAct) [PMID 23104095]; IL18 (BioGRID) [PMID 32597834]; IL1R1 (BIND/IntAct/DIP/BioGRID/HPRD) [PMID 2946959, 7878046, 9062193, 22426547]; IL1R2 (IntAct/HPRD) [PMID 7878046, 20802483]; IL1RAP (IntAct/DIP/HPRD) [PMID 7775431, 9820540, 16306937, 20802483, 22426547]; IRAK1 (BioGRID) [PMID 10823834]; JUN (BIND) [PMID 15546613]; KAT5 (BioGRID) [PMID 31953354]; LYN (BioGRID) [PMID 9230816]; MAP1LC3A (BioGRID) [PMID 36223738]; MBD1 (BIND) [PMID 14633992]; MBD2 (BIND) [PMID 14633992]; MBD3 (BIND) [PMID 14633992]; MECP2 (BIND) [PMID 14633992]; MMP2 (HPRD) [PMID 8663297]; MYC (BIND/IntAct) [PMID 15780936, 21150319]; NEDD4 (BioGRID) [PMID 32597834]; NLRP3 (BioGRID) [PMID 32597834]; NLRP7 (BioGRID) [PMID 15817483]; NSMF (BioGRID) [PMID 31953354]; PDCD6IP (BioGRID) [PMID 32597834].
IL1B interacts with PKM (IntAct) [PMID 24606918]; POLR2A (BIND) [PMID 15899964]; PRTN3 (HPRD) [PMID 10339575]; PTPN1 (BioGRID) [PMID 23439647]; RAB5A (BioGRID) [PMID 32597834]; RBFOX1 (BioGRID) [PMID 31953354]; RBL2 (BIND) [PMID 15525513]; SEC22B (BioGRID) [PMID 32597834]; SP1 (BIND/BioGRID) [PMID 15780936, 22455954]; SQSTM1 (BioGRID) [PMID 36223738]; STING1 (IntAct) [PMID 29251827]; STXBP2 (BioGRID) [PMID 32597834]; STXBP3 (BioGRID) [PMID 32597834]; SUZ12 (BioGRID) [PMID 31953354]; TAF1 (BIND) [PMID 15899964, 15988478]; TP53 (BIND) [PMID 15780936, 16009130]; TRAF3 (DIP) [PMID 16306937]; TRAF6 (DIP) [PMID 16306937]; UBE2D3 (BioGRID) [PMID 32597834]; VPS28 (BioGRID) [PMID 32597834]; VPS4B (BioGRID) [PMID 32597834]; YWHAE (BioGRID) [PMID 32597834]; YWHAZ (BioGRID) [PMID 32597834]; ZC3H12A (BioGRID) [PMID 19909337].